# increased dendritic spine number

Organism: Mus musculus
Source: Mouse Genome Informatics, Mammalian Phenotype annotations of single-gene genotypes

greater than the expected number of spines on a given dendrite

Genes whose perturbation gives this phenotype (2):
- Kif4 (kinesin family member 4): Kif4<em1Noh>/Y PMID:36482480
- Pcdh9 (protocadherin 9): Pcdh9<tm1Mjhk>/Pcdh9<tm1Mjhk> PMID:25802080

Identifier: MP:0021019
Synonyms: elevated dendritic branch number
Parent terms: is a abnormal dendritic spine number
